Mouse Motor Cortex-cluster-Shisa6+ Layer 6B Glutamatergic Neuron 2
Mus musculus, Enrichr library Azimuth 2023

Set type: marker genes of a cell type
Resource: https://azimuth.hubmapconsortium.org/

Genes (9):
- Il1rapl1 (interleukin 1 receptor accessory protein-like 1)
- Brinp3 (bone morphogenetic protein/retinoic acid inducible neural specific 3)
- Sema3e (sema domain, immunoglobulin domain (Ig), short basic domain, secreted, (semaphorin) 3E)
- Shisa6 (shisa family member 6)
- Kcnab1 (potassium voltage-gated channel, shaker-related subfamily, beta member 1)
- Hs3st4 (heparan sulfate (glucosamine) 3-O-sulfotransferase 4)
- Trhde (TRH-degrading enzyme)
- Cdh18 (cadherin 18)
- Marchf1 (membrane associated ring-CH-type finger 1)
